Organism: Homo sapiens
Source: GTRD 20.06 (part 8 of 11)
Method: at least one ChIP-seq meta-cluster of the factor in the promoter, -1000 to +100 bp from the transcription start site

Bound genes, continued:
LINC01770 LINC01775 LINC01777 LINC01778 LINC01779 LINC01780 LINC01781 LINC01783 LINC01788 LINC01800 LINC01806 LINC01807 LINC01809 LINC01812 LINC01815 LINC01816 LINC01817 LINC01818 LINC01819 LINC01820 LINC01823 LINC01824 LINC01825 LINC01826 LINC01829
LINC01833 LINC01840 LINC01843 LINC01844 LINC01852 LINC01856 LINC01864 LINC01872 LINC01888 LINC01890 LINC01891 LINC01895 LINC01898 LINC01902 LINC01903 LINC01905 LINC01907 LINC01914 LINC01922 LINC01925 LINC01931 LINC01932 LINC01944 LINC01946 LINC01947
LINC01953 LINC01954 LINC01956 LINC01960 LINC01961 LINC01962 LINC01964 LINC01968 LINC01970 LINC01972 LINC01973 LINC01978 LINC01979 LINC01990 LINC01993 LINC02011 LINC02014 LINC02016 LINC02018 LINC02022 LINC02024 LINC02026 LINC02028 LINC02029 LINC02037
LINC02043 LINC02052 LINC02055 LINC02064 LINC02068 LINC02069 LINC02074 LINC02076 LINC02078 LINC02090 LINC02093 LINC02099 LINC02102 LINC02125 LINC02130 LINC02135 LINC02139 LINC02140 LINC02142 LINC02148 LINC02153 LINC02166 LINC02168 LINC02171 LINC02175
LINC02179 LINC02181 LINC02193 LINC02202 LINC02204 LINC02205 LINC02210 LINC02210-CRHR1 LINC02212 LINC02213 LINC02217 LINC02218 LINC02223 LINC02226 LINC02236 LINC02241 LINC02245 LINC02247 LINC02259 LINC02265 LINC02271 LINC02273 LINC02274 LINC02280 LINC02282
LINC02285 LINC02288 LINC02307 LINC02314 LINC02317 LINC02321 LINC02323 LINC02324 LINC02325 LINC02328 LINC02331 LINC02346 LINC02352 LINC02356 LINC02361 LINC02363 LINC02366 LINC02367 LINC02371 LINC02372 LINC02377 LINC02381 LINC02387 LINC02391 LINC02393
LINC02395 LINC02404 LINC02412 LINC02418 LINC02432 LINC02439 LINC02444 LINC02453 LINC02458 LINC02470 LINC02476 LINC02482 LINC02487 LINC02504 LINC02506 LINC02514 LINC02517 LINC02518 LINC02519 LINC02521 LINC02525 LINC02526 LINC02532 LINC02537 LINC02538
LINC02539 LINC02541 LINC02542 LINC02550 LINC02569 LINC02572 LINC02576 LINC02579 LINC02583 LINC02590 LINC02593 LINC02594 LINC02608 LINC02609 LINC02610 LINC02611 LINC02613 LINC02614 LINC02615 LINC02622 LINC02633 LINC02641 LINC02642 LINC02643 LINC02644
LINC02674 LINC02682 LINC02683 LINC02684 LINC02685 LINC02688 LINC02693 LINC02709 LINC02710 LINC02716 LINC02722 LINC02723 LINC02724 LINC02728 LINC02730 LINC02731 LINC02733 LINC02734 LINC02737 LINC02739 LINC02743 LINC02746 LINC02747 LINC02749 LINC02753
LINC02757 LINC02761 LINC02762 LINC02766 LINC02772 LINC02774 LINC02777 LINC02798 LINC02817 LINC02818 LINC02837 LINC02844 LINC02845 LINC02846 LINC02848 LINC02851 LINC02855 LINC02863 LINC02868 LINC02870 LINC02872 LINC02873 LINC02875 LINC02882 LINC02891
LINC02897 LINC02898 LINC02899 LINC02901 LINC02907 LINC02908 LINC02909 LINC02914 LINC02920 LINC02931 LINC02936 LINC02944 LINC02947 LINC02957 LINC02958 LINC02961 LINC02963 LINC02965 LINC02971 LINC02980 LINC02981 LINC02982 LINC02983 LINC02984 LINC02985
LINC02987 LINC02990 LINC03002 LINC03008 LINC03009 LINC03011 LINC03013 LINC03014 LINC03015 LINC03016 LINC03018 LINC03020 LINC03021 LINC03023 LINC03025 LINC03033 LINC03034 LINC03040 LINC03041 LINC03048 LINC03051 LINC03052 LINC03053 LINC03057 LINC03062
LINC03063 LINC03065 LINC03066 LINC03078 LINC03082 LINC03095 LINC03100 LINC03102 LINC03125 LINC03126 LINC03129 LINC03133 LINC03140 LINC03143 LINC03146 LINC03224 LINC03227 LINC03234 LINC03235 LINGO1 LINGO1-AS1 LINGO1-AS2 LINGO1-AS3 LINGO3 LINGO4
LINS1 LIPA LIPC LIPC-AS1 LIPE LIPG LIPH LIPT1 LIPT2 LIPT2-AS1 LITAF LITAFD LITATS1 LIX1L LIX1L-AS1 LKAAEAR1 LL0XNC01-250H12.3 LLGL1 LLGL2 LLPH LLPH-DT LMAN1 LMAN1L LMAN2 LMAN2L
LMBR1 LMBR1L LMBRD1 LMBRD2 LMCD1 LMF1 LMF1-AS1 LMF2 LMLN LMNA LMNB1 LMNB1-DT LMNB2 LMNTD1 LMNTD2 LMNTD2-AS1 LMO1 LMO2 LMO3 LMO4 LMO7 LMO7-AS1 LMOD1 LMTK1 LMTK2
LMTK3 LMX1A LMX1B LMX1B-DT LNC-LBCS LNCATV LNCEGFL7OS LNCMB1 LNCMB2 LNCOC1 LNCPRESS1 LNCTAM34A LNP1 LNPEP LNPK LNX1 LNX1-AS1 LNX1-AS2 LNX2 LOC100128059 LOC100128079 LOC100128093 LOC100128362 LOC100128601 LOC100128610
LOC100128770 LOC100128833 LOC100128906 LOC100128993 LOC100129422 LOC100129616 LOC100129844 LOC100129847 LOC100130268 LOC100130357 LOC100130548 LOC100130587 LOC100130602 LOC100130612 LOC100131041 LOC100131465 LOC100131496 LOC100131553 LOC100132857 LOC100132977 LOC100133102 LOC100133225 LOC100133252 LOC100133316 LOC100287014
LOC100287243 LOC100287290 LOC100287808 LOC100287856 LOC100288001 LOC100288097 LOC100288123 LOC100288172 LOC100288233 LOC100288416 LOC100288590 LOC100288637 LOC100289091 LOC100289206 LOC100289230 LOC100289470 LOC100289479 LOC100418723 LOC100418888 LOC100419073 LOC100419092 LOC100419293 LOC100419318 LOC100419562 LOC100419572
LOC100419668 LOC100419700 LOC100419928 LOC100419977 LOC100420020 LOC100420057 LOC100420066 LOC100420127 LOC100420325 LOC100420423 LOC100420658 LOC100420683 LOC100420800 LOC100420899 LOC100420930 LOC100421028 LOC100421093 LOC100421116 LOC100421158 LOC100421165 LOC100421173 LOC100421202 LOC100421257 LOC100421259 LOC100421330
LOC100421364 LOC100421386 LOC100421465 LOC100421468 LOC100421622 LOC100421646 LOC100421658 LOC100421868 LOC100422263 LOC100422267 LOC100422300 LOC100422398 LOC100422399 LOC100422497 LOC100422513 LOC100422519 LOC100422526 LOC100422622 LOC100505774 LOC100505782 LOC100505942 LOC100506235 LOC100506271 LOC100506274 LOC100506444
LOC100507053 LOC100507250 LOC100507336 LOC100507384 LOC100533679 LOC100631243 LOC100652758 LOC100887072 LOC100967223 LOC100996437 LOC100996660 LOC100996696 LOC101060042 LOC101926907 LOC101926948 LOC101926956 LOC101926964 LOC101927018 LOC101927143 LOC101927237 LOC101927259 LOC101927344 LOC101927377 LOC101927413 LOC101927434
LOC101927450 LOC101927495 LOC101927511 LOC101927557 LOC101927572 LOC101927588 LOC101927605 LOC101927608 LOC101927609 LOC101927661 LOC101927687 LOC101927702 LOC101927708 LOC101927793 LOC101927993 LOC101928008 LOC101928053 LOC101928087 LOC101928093 LOC101928188 LOC101928266 LOC101928295 LOC101928335 LOC101928389 LOC101928450
LOC101928525 LOC101928618 LOC101928782 LOC101928796 LOC101928893 LOC101928894 LOC101928937 LOC101928965 LOC101929073 LOC101929269 LOC101929270 LOC101929297 LOC101929305 LOC101929308 LOC101929372 LOC101929408 LOC101929488 LOC101929494 LOC101929536 LOC101929538 LOC101929566 LOC101929609 LOC101929657 LOC101929698 LOC101930028
LOC101930276 LOC102546299 LOC102723305 LOC102723324 LOC102723413 LOC102723566 LOC102723690 LOC102723701 LOC102723896 LOC102723971 LOC102724023 LOC102724087 LOC102724135 LOC102724159 LOC102724178 LOC102724323 LOC102724446 LOC102724511 LOC102724594 LOC102724877 LOC103344931 LOC105274304 LOC105369147 LOC105369167 LOC105369595
LOC105369728 LOC105369885 LOC105369908 LOC105370024 LOC105370047 LOC105370061 LOC105370103 LOC105370455 LOC105370489 LOC105370532 LOC105370586 LOC105370600 LOC105370645 LOC105370670 LOC105370777 LOC105370781 LOC105370792 LOC105370802 LOC105370921 LOC105370941 LOC105370947 LOC105370969 LOC105371022 LOC105371062 LOC105371079
LOC105371083 LOC105371200 LOC105371240 LOC105371279 LOC105371401 LOC105371430 LOC105371508 LOC105371559 LOC105371574 LOC105371734 LOC105371735 LOC105371757 LOC105371762 LOC105371773 LOC105371789 LOC105371824 LOC105371899 LOC105371993 LOC105372068 LOC105372107 LOC105372143 LOC105372155 LOC105372165 LOC105372253 LOC105372295
LOC105372321 LOC105372348 LOC105372424 LOC105372430 LOC105372435 LOC105372441 LOC105372480 LOC105372558 LOC105372705 LOC105372710 LOC105372725 LOC105372753 LOC105372832 LOC105372969 LOC105372990 LOC105373100 LOC105373346 LOC105373352 LOC105373411 LOC105373418 LOC105373496 LOC105373888 LOC105373974 LOC105374042 LOC105374088
LOC105374171 LOC105374235 LOC105374328 LOC105374593 LOC105374655 LOC105374796 LOC105374971 LOC105374989 LOC105375050 LOC105375070 LOC105375115 LOC105375303 LOC105375344 LOC105375556 LOC105375614 LOC105375743 LOC105375781 LOC105375844 LOC105375878 LOC105375903 LOC105375924 LOC105375977 LOC105376034 LOC105376060 LOC105376314
LOC105376350 LOC105376429 LOC105376805 LOC105376892 LOC105376944 LOC105377134 LOC105377155 LOC105377198 LOC105377203 LOC105377205 LOC105377329 LOC105377480 LOC105377603 LOC105377730 LOC105378044 LOC105378289 LOC105378333 LOC105378482 LOC105378933 LOC105379109 LOC105379178 LOC105379327 LOC107984010 LOC107984399 LOC107984574
LOC107984643 LOC107984851 LOC107984918 LOC107984948 LOC107985020 LOC107985028 LOC107985101 LOC107985122 LOC107985213 LOC107985433 LOC107985532 LOC107985535 LOC107985643 LOC107985688 LOC107985789 LOC107986237 LOC107986277 LOC107986375 LOC107986448 LOC107986453 LOC107986768 LOC107986837 LOC107987142 LOC107987282 LOC110467522
LOC110467523 LOC112267969 LOC112268173 LOC112268176 LOC112268198 LOC112268252 LOC112268270 LOC112268411 LOC115308161 LOC117779438 LOC119746555 LOC122526780 LOC124900183 LOC124900188 LOC124900192 LOC124900193 LOC124900202 LOC124900203 LOC124900212 LOC124900217 LOC124900247 LOC124900256 LOC124900268 LOC124900270 LOC124900271
LOC124900275 LOC124900285 LOC124900291 LOC124900293 LOC124900296 LOC124900305 LOC124900306 LOC124900307 LOC124900311 LOC124900316 LOC124900324 LOC124900329 LOC124900333 LOC124900334 LOC124900339 LOC124900346 LOC124900370 LOC124900372 LOC124900375 LOC124900376 LOC124900379 LOC124900383 LOC124900398 LOC124900399 LOC124900400
LOC124900414 LOC124900419 LOC124900423 LOC124900424 LOC124900428 LOC124900430 LOC124900443 LOC124900449 LOC124900457 LOC124900464 LOC124900490 LOC124900504 LOC124900516 LOC124900521 LOC124900524 LOC124900536 LOC124900555 LOC124900556 LOC124900558 LOC124900559 LOC124900560 LOC124900577 LOC124900589 LOC124900637 LOC124900824
LOC124900916 LOC124901165 LOC124901355 LOC124901405 LOC124901449 LOC124901582 LOC124901619 LOC124901856 LOC124901858 LOC124901990 LOC124902013 LOC124902062 LOC124902105 LOC124902108 LOC124902178 LOC124902280 LOC124902324 LOC124902453 LOC124902477 LOC124902534 LOC124902537 LOC124902542 LOC124902573 LOC124902596 LOC124902629
LOC124902709 LOC124902723 LOC124902727 LOC124902769 LOC124902815 LOC124902827 LOC124902828 LOC124902860 LOC124902923 LOC124902940 LOC124902964 LOC124903031 LOC124903037 LOC124903372 LOC124903398 LOC124903416 LOC124903523 LOC124903567 LOC124903574 LOC124903629 LOC124903639 LOC124903667 LOC124903670 LOC124903750 LOC124903770
LOC124903852 LOC124903931 LOC124904039 LOC124904048 LOC124904072 LOC124904117 LOC124904137 LOC124904152 LOC124904154 LOC124904332 LOC124904411 LOC124904434 LOC124904478 LOC124904522 LOC124904535 LOC124904542 LOC124904544 LOC124904546 LOC124904582 LOC124904613 LOC124904631 LOC124904634 LOC124904640 LOC124904642 LOC124904686
LOC124904695 LOC124904721 LOC124904767 LOC124904795 LOC124904802 LOC124904863 LOC124904880 LOC124904882 LOC124904890 LOC124904917 LOC124904965 LOC124904972 LOC124904983 LOC124905068 LOC124905069 LOC124905092 LOC124905119 LOC124905134 LOC124905150 LOC124905170 LOC124905176 LOC124905258 LOC124905269 LOC124905349 LOC124906002
LOC124906013 LOC124906144 LOC124906209 LOC124906280 LOC124906339 LOC124906379 LOC124906712 LOC124906892 LOC124907725 LOC124907760 LOC124907880 LOC124907890 LOC124907913 LOC124908064 LOC124909376 LOC124909425 LOC124909446 LOC127814295 LOC154449 LOC196469 LOC283038 LOC283683 LOC284788 LOC284798 LOC286083
LOC286177 LOC317727 LOC339298 LOC339685 LOC345471 LOC347097 LOC375196 LOC388282 LOC389199 LOC389602 LOC390251 LOC390282 LOC391092 LOC391741 LOC392145 LOC392555 LOC392787 LOC400026 LOC400347 LOC400622 LOC400627 LOC400748 LOC401957 LOC403312 LOC441179
LOC442427 LOC442497 LOC613206 LOC642361 LOC643381 LOC645967 LOC646012 LOC646548 LOC647132 LOC729532 LOC729654 LOC729732 LOC729998 LOC730098 LOC730668 LOC780529 LOC93429 LOC93463 LOH12CR2 LONP1 LONP2 LONRF1 LONRF2P1 LONRF3 LOX
LOXHD1 LOXL1 LOXL1-AS1 LOXL2 LOXL2-AS1 LOXL3 LOXL4 LPAL2 LPAR1 LPAR2 LPAR3 LPAR5 LPAR6 LPCAT1 LPCAT2 LPCAT3 LPCAT4 LPGAT1 LPGAT1-AS1 LPIN1 LPIN2 LPIN3 LPO LPP LPP-AS2
LPXN LRAT LRATD1 LRATD2 LRBA LRCH1 LRCH3 LRCH4 LRCOL1 LRFN2 LRFN3 LRFN4 LRFN5 LRG1 LRGUK LRIF1 LRIG1 LRIG2 LRIG2-DT LRIG3 LRIG3-DT LRIT1 LRMDA LRP1 LRP1-AS
LRP10 LRP11 LRP11-AS1 LRP12 LRP1B LRP2 LRP2BP LRP3 LRP4 LRP4-AS1 LRP5 LRP5L LRP6 LRP8 LRPAP1 LRPPRC LRR1 LRRC1 LRRC10B LRRC14 LRRC14B LRRC15 LRRC17 LRRC2 LRRC20
LRRC23 LRRC24 LRRC25 LRRC27 LRRC28 LRRC3 LRRC3-DT LRRC32 LRRC34 LRRC36 LRRC37A11P LRRC37A16P LRRC37A17P LRRC37A3 LRRC37A5P LRRC37A6P LRRC37A7P LRRC37B LRRC38 LRRC3B LRRC4 LRRC40 LRRC41 LRRC42 LRRC43
LRRC45 LRRC46 LRRC47 LRRC49 LRRC4B LRRC4C LRRC51 LRRC52-AS1 LRRC56 LRRC57 LRRC58 LRRC59 LRRC61 LRRC63 LRRC7 LRRC7-AS1 LRRC70 LRRC71 LRRC72 LRRC73 LRRC74A LRRC74B LRRC75A LRRC75B LRRC77P
LRRC78P LRRC8A LRRC8B LRRC8C LRRC8C-DT LRRC8D LRRC8E LRRC9 LRRCC1 LRRD1 LRRFIP1 LRRFIP2 LRRFIP2P1 LRRIQ1 LRRIQ3 LRRK1 LRRK2 LRRN1 LRRN2 LRRN4CL LRRTM1 LRRTM2 LRRTM4 LRSAM1 LRTM1
LRTM2 LRWD1 LSAMP LSG1 LSM1 LSM10 LSM11 LSM12 LSM14A LSM14B LSM2 LSM3 LSM4 LSM5 LSM6 LSM7 LSM8 LSMEM2 LSP1 LSP1P1 LSP1P4 LSR LSS LST1 LTA
LTA4H LTAP1 LTB LTB4R LTB4R2 LTBP1 LTBP2 LTBP3 LTBP4 LTBR LTC4S LTF LTK LTN1 LTO1 LTO1P1 LTV1 LUADT1 LUARIS LUC7L LUC7L2 LUC7L3 LUCAT1 LUM LURAP1
LURAP1L LUZP1 LUZP2 LXN LY6D LY6E LY6G5B LY6G5C LY6G6D LY6H LY6K LY6L LY6S-AS1 LY75 LY75-CD302 LY86 LY86-AS1 LY9 LY96 LYAR LYG2 LYL1 LYN LYNX1 LYPD1
LYPD2 LYPD3 LYPD4 LYPD5 LYPD6 LYPD6B LYPD8 LYPLA1 LYPLA2 LYPLAL1 LYPLAL1-DT LYRM1 LYRM2 LYRM4 LYRM7 LYRM9 LYSET LYSMD1 LYSMD2 LYSMD3 LYSMD4 LYST LYVE1 LYZ LYZL2
LYZL6 LZIC LZTFL1 LZTR1 LZTS1 LZTS2 LZTS3 M1AP M6PR MAB21L3 MAB21L4 MACC1 MACF1 MACIR MACO1 MACROD1 MACROD2 MACROH2A1 MACROH2A2 MAD1L1 MAD2L1 MAD2L1BP MAD2L2 MADCAM1 MADD
MADD-AS1 MAEA MAEL MAF MAF1 MAFA MAFB MAFF MAFG MAFG-AS1 MAFK MAFTRR MAG MAGEA1 MAGEA12 MAGEA4 MAGEA4-AS1 MAGEB1 MAGEB16 MAGEB17 MAGEB2 MAGEB6B MAGEC1 MAGEC2 MAGEC3
MAGED1 MAGED2 MAGEE1 MAGEF1 MAGEL2 MAGI1 MAGI1-IT1 MAGI2 MAGI2-AS3 MAGI3 MAGIX MAGOH MAGOH-DT MAGOHB MAGT1 MAHAC MAIP1 MAJIN MAK MAK16 MAL MAL2 MALAT1 MALL MALRD1
MALSU1 MALT1 MALT1-AS1 MAMDC2-AS1 MAMDC4 MAML1 MAML2 MAML3 MAMLD1 MAMSTR MAN1A1 MAN1A2 MAN1B1 MAN1B1-DT MAN1C1 MAN2A1 MAN2A2 MAN2B1 MAN2B2 MAN2C1 MANBA MANBAL MANEA MANEA-DT MANEAL
MANF MANSC1 MAOA MAOB MAP10 MAP1A MAP1B MAP1LC3A MAP1LC3B MAP1LC3B2 MAP1LC3C MAP1S MAP2 MAP2K1 MAP2K2 MAP2K3 MAP2K4 MAP2K4P1 MAP2K5 MAP2K5-DT MAP2K6 MAP2K7 MAP3K1 MAP3K10 MAP3K11
MAP3K12 MAP3K13 MAP3K14 MAP3K15 MAP3K2 MAP3K2-DT MAP3K20 MAP3K20-AS1 MAP3K21 MAP3K3 MAP3K4 MAP3K4-AS1 MAP3K5 MAP3K6 MAP3K7 MAP3K7CL MAP3K8 MAP3K9 MAP3K9-DT MAP4 MAP4K1 MAP4K1-AS1 MAP4K2 MAP4K3 MAP4K3-DT
MAP4K4 MAP4K5 MAP6 MAP6D1 MAP7 MAP7-AS1 MAP7D1 MAP7D2 MAP7D3 MAP9 MAPDA MAPK1 MAPK10 MAPK11 MAPK12 MAPK13 MAPK14 MAPK15 MAPK1IP1L MAPK3 MAPK4 MAPK6 MAPK6-DT MAPK7 MAPK8
MAPK8IP1 MAPK8IP2 MAPK8IP3 MAPK8IP3-AS1 MAPK9 MAPK9-DT MAPKAP1 MAPKAPK2 MAPKAPK3 MAPKAPK5 MAPKAPK5-AS1 MAPKBP1 MAPRE1 MAPRE1P3 MAPRE2 MAPRE3 MAPT MAPT-IT1 MARCHF1 MARCHF10 MARCHF10-AS1 MARCHF10-DT MARCHF11 MARCHF2 MARCHF3
MARCHF4 MARCHF5 MARCHF6 MARCHF6-DT MARCHF7 MARCHF8 MARCHF9 MARCKS MARCKSL1 MARCO MARCOL MARF1 MARK1 MARK2 MARK2P18 MARK2P19 MARK2P4 MARK3 MARK4 MARS1 MARS2 MARVELD1 MARVELD2 MARVELD3 MASCRNA
MASP1 MASP2 MAST1 MAST2 MAST3 MAST4 MASTL MAT2A MAT2B MATCAP1 MATCAP2 MATK MATN1 MATN1-AS1 MATN2 MATN3 MATN4 MATR3 MAU2 MAVS MAX MAX-AS1 MAZ MB MB21D2
MBD1 MBD2 MBD3 MBD3L1 MBD4 MBD5 MBD6 MBIP MBL1P MBL2 MBLAC1 MBLAC2 MBNL1 MBNL1-AS1 MBNL2 MBNL3 MBOAT1 MBOAT2 MBOAT7 MBP MBTD1 MBTPS1 MBTPS2 MC1R MC4R
MC5R MCAM MCAT MCC MCCC1 MCCC2 MCEE MCEMP1 MCF2 MCF2L MCF2L2 MCF2L2P1 MCFD2 MCFD2-AS1 MCHR1 MCHR2-AS1 MCIDAS MCL1 MCM10 MCM2 MCM3 MCM3AP MCM3AP-AS1 MCM4 MCM5
MCM6 MCM7 MCM8 MCM8-AS1 MCM9 MCMBP MCMDC2 MCOLN1 MCOLN2 MCOLN3 MCPH1 MCPH1-DT MCRIP1 MCRIP2 MCRS1 MCTP1 MCTP2 MCTS1 MCTS2 MCU MCUB MCUR1 MDC1 MDFI MDFIC
MDGA1 MDGA2 MDH1 MDH1B MDH2 MDK MDM2 MDM4 MDN1 MDP1 MDS2 ME1 ME2 ME3 MEA1 MEAF6 MEAK7 MECOM MECP2 MECR MED1 MED10 MED11 MED12 MED12L
MED13 MED13L MED14 MED15 MED16 MED17 MED18 MED19 MED20 MED21 MED22 MED23 MED24 MED25 MED26 MED27 MED28 MED28-DT MED29 MED30 MED31 MED4 MED6 MED7 MED8
MED9 MEDAG MEF2A MEF2C MEF2C-AS1 MEF2C-AS2 MEF2D MEFV MEG3 MEGF10 MEGF11 MEGF6 MEGF8 MEGF9 MEI1 MEIG1 MEIKIN MEIOB MEIOC MEIOSIN MEIS1 MEIS1-AS2 MEIS2 MEIS3 MELK
MELTF MELTF-AS1 MEMO1 MEMO1P4 MEN1 MEPCE MERTK MESD MESP1 MESP2 MEST MESTIT1 MET METAP1 METAP1D METAP2 Metazoa_SRP METRN METRNL METTL1 METTL13 METTL14 METTL14-DT METTL15 METTL16
METTL17 METTL18 METTL21A METTL21AP1 METTL21C METTL22 METTL23 METTL24 METTL25 METTL25B METTL26 METTL27 METTL2A METTL2B METTL3 METTL4 METTL5 METTL6 METTL8 METTL9 MEX3A MEX3B MEX3C MEX3D MFAP1
MFAP2 MFAP3 MFAP4 MFF MFF-DT MFGE8 MFHAS1 MFN1 MFN2 MFNG MFRP MFSD1 MFSD11 MFSD12 MFSD2A MFSD2B MFSD6 MFSD6L MFSD8 MGA MGAM MGAM2 MGARP MGAT1 MGAT2
MGAT3 MGAT4A MGAT4B MGAT4C MGAT4D MGAT5 MGAT5B MGC12916 MGC16275 MGC27382 MGLL MGME1 MGMT MGP MGRN1 MGST1 MGST2 MGST3 MHENCR MIA MIA2 MIA2-AS1 MIA3 MIAT MIATNB
MIB1 MIB2 MICA MICAL1 MICAL2 MICAL3 MICALL1 MICALL2 MICB MICF MICOS10 MICOS10-DT MICOS13 MICU1 MICU2 MICU3 MID1 MID1IP1 MID2 MIDEAS MIDEAS-AS1 MIDN MIEF1 MIEF2 MIEN1
MIER1 MIER2 MIER3 MIF MIF4GD MIF4GD-DT MIGA1 MIGA2 MIIP MILIP MILR1 MIMS1 MIMS2 MIMT1 MINAR1 MINCR MINDY1 MINDY2 MINDY2-DT MINDY3 MINDY4 MINDY4B MINK1 MINPP1 MIOS
MIOX MIOXP1 MIP MIPEP MIPEPP3 MIPOL1 MIR1-1HG MIR100HG MIR106AHG MIR106B MIR10B MIR1180 MIR1193 MIR1197 MIR1203 MIR1205 MIR1207 MIR1208 MIR1224 MIR1225 MIR1226 MIR1227 MIR1228 MIR1229 MIR122HG
MIR1231 MIR1237 MIR124-1HG MIR124-2 MIR124-2HG MIR124-3 MIR1244-2 MIR1244-3 MIR1244-4 MIR1245B MIR1250 MIR1258 MIR125A MIR1260A MIR1268B MIR1269B MIR1276 MIR128-2 MIR1282 MIR1284 MIR1286 MIR1289-1 MIR1289-2 MIR129-2 MIR1291
MIR1293 MIR1296 MIR1297 MIR1301 MIR1302-3 MIR1302-8 MIR130A MIR130AHG MIR132 MIR1321 MIR1343 MIR135A1 MIR136 MIR137HG MIR138-1 MIR138-2 MIR139 MIR141 MIR142HG MIR145 MIR146B MIR1470 MIR1471 MIR148A MIR148B
MIR149 MIR150 MIR152 MIR153-1 MIR1537 MIR1538 MIR155HG MIR1587 MIR15B MIR16-2 MIR17HG MIR181A2HG MIR181B2 MIR181C MIR181D MIR182 MIR1827 MIR183 MIR185 MIR186 MIR187 MIR191 MIR1913 MIR1915 MIR1915HG
MIR193A MIR193B MIR193BHG MIR194-2HG MIR196A1 MIR196A2 MIR1976 MIR199A1 MIR199A2 MIR199B MIR200B MIR200C MIR200CHG MIR202HG MIR2052 MIR205HG MIR206 MIR208B MIR210 MIR210HG MIR2113HG MIR2114 MIR2116 MIR212 MIR218-2
MIR219A1 MIR219A2HG MIR219B MIR223HG MIR2276 MIR22HG MIR2355 MIR23A MIR2467 MIR25 MIR26A1 MIR26B MIR27A MIR301A MIR301B MIR302D MIR3074 MIR30A MIR30C1 MIR30D MIR30E MIR3121 MIR3124 MIR3125 MIR3126
MIR3127 MIR3128 MIR3131 MIR3136 MIR3138 MIR3139 MIR3142HG MIR3143 MIR3146 MIR3150BHG MIR3153 MIR3154 MIR3155A MIR3155B MIR3158-1 MIR3158-2 MIR3161 MIR3163 MIR3165 MIR3166 MIR3176 MIR3177 MIR3178 MIR3180-4 MIR3180-5
MIR3181 MIR3185 MIR3186 MIR3187 MIR3188 MIR3189 MIR3190 MIR3193 MIR3195 MIR3196 MIR3197 MIR3198-1 MIR3199-2 MIR31HG MIR3201 MIR3202-1 MIR3202-2 MIR320A MIR320C1 MIR323A MIR324 MIR326 MIR328 MIR337 MIR338
MIR339 MIR33A MIR340 MIR345 MIR346 MIR34AHG MIR34B MIR34C MIR3529 MIR3613 MIR3621 MIR3649 MIR3650 MIR3651 MIR3659HG MIR365A MIR365BHG MIR3661 MIR3663 MIR3665 MIR3667HG MIR367 MIR3677 MIR3678 MIR3680-1
MIR3681HG MIR3684 MIR3688-2 MIR3690 MIR3692 MIR370 MIR371A MIR372 MIR373 MIR375 MIR376A1 MIR376A2 MIR376B MIR378A MIR378C MIR378D2HG MIR3907 MIR3912 MIR3913-1 MIR3914-1 MIR3914-2 MIR3918 MIR3925 MIR3928 MIR3934
MIR3936HG MIR3939 MIR3943 MIR3944 MIR3945 MIR3945HG MIR3972 MIR425 MIR4251 MIR4252 MIR4253 MIR4254 MIR4256 MIR4257 MIR4258 MIR4259 MIR4261 MIR4262 MIR4263 MIR4265 MIR4269 MIR4274 MIR4277 MIR4281 MIR4285
MIR4287 MIR4289 MIR429 MIR4291 MIR4292 MIR4294 MIR4296 MIR4300HG MIR4304 MIR4306 MIR4309 MIR4312 MIR4314 MIR4316 MIR4317 MIR432 MIR4322 MIR4323 MIR4326 MIR4420 MIR4421 MIR4422HG MIR4425 MIR4427 MIR4429
MIR4432HG MIR4434 MIR4435-2HG MIR4436A MIR4437 MIR4439 MIR4443 MIR4444-2 MIR4449 MIR4453HG MIR4455 MIR4456 MIR4457 MIR4458HG MIR4462 MIR4466 MIR4470 MIR4472-1 MIR4476 MIR4477A MIR4479 MIR4482 MIR4486 MIR4487 MIR4488
MIR4492 MIR4497 MIR4498 MIR449C MIR4500HG MIR4504 MIR4505 MIR4507 MIR4508 MIR4512 MIR4513 MIR4515 MIR4519 MIR451B MIR4520-2 MIR4521 MIR4522 MIR4525 MIR4526 MIR4529 MIR4530 MIR4531 MIR4535 MIR4536-1 MIR4537
MIR4538 MIR4539 MIR454 MIR4540 MIR455 MIR4632 MIR4633 MIR4634 MIR4635 MIR4638 MIR4639 MIR4641 MIR4644 MIR4645 MIR4646 MIR4648 MIR4653 MIR4655 MIR4656 MIR4659A MIR4659B MIR4663 MIR4664 MIR4665 MIR4668
MIR4672 MIR4674 MIR4678 MIR4682 MIR4686 MIR4688 MIR4689 MIR4690 MIR4692 MIR4696 MIR4697HG MIR4703 MIR4706 MIR4708 MIR4710 MIR4713 MIR4715 MIR4716 MIR4717 MIR4725 MIR4726 MIR4727 MIR4728 MIR4729 MIR4730
MIR4733 MIR4733HG MIR4734 MIR4736 MIR4739 MIR4740 MIR4743 MIR4746 MIR4749 MIR4752 MIR4754 MIR4757 MIR4766 MIR4767 MIR4777 MIR4779 MIR4780 MIR4783 MIR4787 MIR4795 MIR4797 MIR4798 MIR4799 MIR4802 MIR4803
MIR483 MIR486-1 MIR493 MIR496 MIR4999 MIR499B MIR5003 MIR5008 MIR503 MIR505 MIR5087 MIR5088 MIR5089 MIR5091 MIR5093 MIR517B MIR5188 MIR5189 MIR5191 MIR5192 MIR5194 MIR5195 MIR526B MIR543 MIR544B
MIR548AA1 MIR548AA2 MIR548AC MIR548AJ1 MIR548AK MIR548AL MIR548AU MIR548AW MIR548C MIR548D1 MIR548H2 MIR548J MIR548V MIR550A1 MIR550A2 MIR550A3 MIR550B1 MIR551A MIR5571 MIR5582 MIR5583-1 MIR5587 MIR5588 MIR5589 MIR5680
MIR5683 MIR5684 MIR5685 MIR5689HG MIR5690 MIR5691 MIR5695 MIR5696 MIR5699 MIR5700 MIR5707 MIR5708 MIR572 MIR574 MIR5787 MIR579 MIR580 MIR583 MIR584 MIR589 MIR596 MIR597 MIR599 MIR600HG MIR601
MIR602 MIR6068 MIR6069 MIR607 MIR6072 MIR6075 MIR6076 MIR6077 MIR6079 MIR6080 MIR6081 MIR6089 MIR609 MIR6090 MIR6126 MIR6127 MIR6131 MIR615 MIR616 MIR618 MIR619 MIR620 MIR623 MIR624 MIR625
MIR634 MIR638 MIR641 MIR642A MIR642B MIR643 MIR647 MIR6500 MIR6504 MIR6508 MIR6509 MIR6515 MIR654 MIR656 MIR659 MIR662 MIR663B MIR665 MIR6715A MIR6715B MIR6719 MIR6720 MIR6722 MIR6730 MIR6731
MIR6735 MIR6737 MIR6745 MIR6746 MIR6747 MIR6749 MIR6750 MIR6752 MIR6753 MIR6754 MIR6759 MIR6760 MIR6763 MIR6765 MIR6766 MIR6769A MIR6769B MIR6771 MIR6772 MIR6775 MIR6776 MIR6777 MIR6781 MIR6783 MIR6784
MIR6786 MIR6790 MIR6792 MIR6794 MIR6797 MIR6799 MIR6801 MIR6802 MIR6803 MIR6804 MIR6809 MIR6811 MIR6813 MIR6815 MIR6816 MIR6819 MIR6821 MIR6823 MIR6825 MIR6826 MIR6829 MIR6832 MIR6833 MIR6846 MIR6853
MIR6855 MIR6858 MIR6859-1 MIR6859-4 MIR6860 MIR6864 MIR6865 MIR6868 MIR6871 MIR6874 MIR6876 MIR6877 MIR6879 MIR6880 MIR6881 MIR6885 MIR6888 MIR6891 MIR6892 MIR6893 MIR7-2 MIR7-3 MIR7-3HG MIR7106 MIR7111
MIR7150 MIR7152 MIR7153 MIR7154 MIR7155 MIR7156 MIR7158 MIR7160 MIR744 MIR758 MIR759 MIR760 MIR762 MIR762HG MIR765 MIR769 MIR770 MIR7843 MIR7845 MIR7848 MIR7850 MIR7851 MIR7852 MIR7854 MIR7974
MIR7976 MIR802 MIR8059 MIR8064 MIR8073 MIR8075 MIR8077 MIR8078 MIR8083 MIR8086 MIR8089 MIR874 MIR875 MIR877 MIR885 MIR889 MIR9-1 MIR9-1HG MIR9-3HG MIR921 MIR924HG MIR93 MIR933 MIR941-1 MIR941-2
MIR941-3 MIR941-4 MIR941-5 MIR95 MIR9500 MIR96 MIR99AHG MIR99B MIRLET7A1 MIRLET7A1HG MIRLET7E MIRLET7F1 MIRLET7G MIRLET7I MIRLET7IHG MIS12 MIS18A MIS18BP1 MISFA MISO1 MISP MISP3 MITD1 MITF MIX23
MIXL1 MKI67 MKKS MKLN1 MKLN1-AS MKNK1 MKNK2 MKRN1 MKRN2 MKRN3 MKRN4P MKS1 MKX MLC1 MLEC MLF1 MLF1-DT MLF2 MLH1 MLH3 MLKL MLLT1 MLLT10 MLLT11 MLLT3
MLLT6 MLNR MLPH MLST8 MLX MLXIP MLXIPL MLYCD MMAB MMACHC MMADHC MMADHC-DT MMD MMD2 MME MMEL1 MMGT1 MMP11 MMP14 MMP15 MMP16 MMP17 MMP19 MMP2 MMP23B
MMP24 MMP24OS MMP25 MMP28 MMP7 MMP8 MMP9 MMRN1 MMRN2 MMS19 MMS22L MMUT MN1 MNAT1 MND1 MNDA MNMIP1 MNS1 MNT MNX1 MNX1-AS2 MOAP1 MOB1A MOB1B MOB2
MOB3A MOB3B MOB3C MOB4 MOCOS MOCS1 MOCS2 MOCS2-DT MOCS3 MOG MOGAT1 MOGAT2 MOGAT3 MOGS MOK MON1A MON1B MON2 MON2-AS1 MORC1 MORC2 MORC2-AS1 MORC3 MORC4 MORF4L1
MORF4L2 MORN1 MORN2 MORN3 MORN4 MORN5 MOS MOSMO MOSPD1 MOSPD2 MOSPD3 MOV10 MOV10L1 MOXD1 MPC1 MPC1L MPC2 MPDU1 MPDU1-AS1 MPDZ MPEG1 MPG MPHOSPH10 MPHOSPH10P1 MPHOSPH6
MPHOSPH8 MPHOSPH9 MPI MPIG6B MPL MPLKIP MPND MPO MPP1 MPP2 MPP3 MPP7 MPPE1 MPPED2 MPRIP MPST MPV17 MPV17L MPV17L2 MPV17L2P1 MPZ MPZL1 MPZL2 MPZL3 MR1
MRAP MRAP2 MRAS MRC1 MRC2 MRE11 MREG MRFAP1 MRFAP1L1 MRFAP1L2 MRGBP MRGPRD MRGPRE MRGPRF MRGPRF-AS1 MRGPRG MRGPRG-AS1 MRGPRX10P MRGPRX2 MRI1 MRLN MRM1 MRM2 MRM3 MRM3P1
MRNIP MRNIP-DT MRO MROCKI MROH1 MROH3P MROH5 MROH6 MROH7 MROH8 MRPL1 MRPL10 MRPL11 MRPL12 MRPL13 MRPL14 MRPL15 MRPL16 MRPL17 MRPL18 MRPL19 MRPL2 MRPL20 MRPL20-AS1 MRPL21
MRPL22 MRPL24 MRPL27 MRPL28 MRPL2P1 MRPL3 MRPL30 MRPL32 MRPL33 MRPL34 MRPL35 MRPL35P2 MRPL36 MRPL37 MRPL38 MRPL39 MRPL4 MRPL40 MRPL41 MRPL42 MRPL43 MRPL44 MRPL45 MRPL46 MRPL47
MRPL48 MRPL49 MRPL50 MRPL51 MRPL52 MRPL53 MRPL54 MRPL55 MRPL57 MRPL57P7 MRPL58 MRPL9 MRPS10 MRPS10P2 MRPS11 MRPS12 MRPS14 MRPS15 MRPS15P1 MRPS16 MRPS17 MRPS18A MRPS18B MRPS18C MRPS2
MRPS21 MRPS21P7 MRPS22 MRPS23 MRPS24 MRPS25 MRPS26 MRPS27 MRPS28 MRPS30 MRPS30-DT MRPS31 MRPS31P5 MRPS33 MRPS34 MRPS35 MRPS5 MRPS6 MRPS6P1 MRPS7 MRPS9 MRPS9-AS1 MRPS9-AS2 MRRF MRS2
MRS2P1 MRTFA MRTFB MRTO4 MS4A1 MS4A13 MS4A14 MS4A3 MS4A4A MS4A4E MS4A6A MS4A7 MSANTD1 MSANTD2 MSANTD2-AS1 MSANTD2P1 MSANTD3 MSANTD3-TMEFF1 MSANTD4 MSC MSC-AS1 MSGN1 MSH2 MSH3 MSH4
MSH5 MSH5-SAPCD1 MSH6 MSI1 MSI2 MSL1 MSL2 MSL3 MSL3P1 MSLN MSLNL MSMB MSMO1 MSMP MSN MSR1 MSRA MSRB1 MSRB3 MST1 MST1L MST1R MSTO1 MSX1 MSX2
MT-ATP6 MT-ATP8 MT-CO1 MT-CO2 MT-CO3 MT-CYB MT-ND1 MT-ND2 MT-ND3 MT-ND4 MT-ND4L MT-ND5 MT-ND6 MT-RNR1 MT-TA MT-TC MT-TD MT-TE MT-TF MT-TG MT-TH MT-TI MT-TK MT-TL1 MT-TL2
MT-TM MT-TN MT-TP MT-TQ MT-TR MT-TS1 MT-TS2 MT-TT MT-TW MT-TY MT1A MT1B MT1E MT1F MT1G MT1H MT1HL1 MT1IP MT1JP MT1M MT1P3 MT1X MT2A MT3 MT4
MTA1 MTA1-DT MTA2 MTA3 MTAP MTARC1 MTARC2 MTATP6P26 MTBP MTCH1 MTCH2 MTCL1 MTCL2 MTCL3 MTCO1P12 MTCO1P15 MTCO1P3 MTCO1P5 MTCO2P32 MTCO2P4 MTCO2P5 MTCO3P12 MTCO3P2 MTCO3P23 MTCO3P46

Factor: KMT2A (lysine methyltransferase 2A)
